Organism: Homo sapiens
Source: Enrichr library DisGeNET
Set type: genes associated with a disease
Resource: https://www.disgenet.org

Genes (14):
- CAPN3 (calpain 3)
- DNAJB6 (DnaJ heat shock protein family (Hsp40) member B6)
- ANO5 (anoctamin 5)
- MYOT (myotilin)
- VCP (valosin containing protein)
- FRG1 (FSHD region gene 1)
- GYG1 (glycogenin 1)
- SQSTM1 (sequestosome 1)
- LMNA (lamin A/C)
- MATR3 (matrin 3)
- GNE (glucosamine (UDP-N-acetyl)-2-epimerase/N-acetylmannosamine kinase)
- HNRNPDL (heterogeneous nuclear ribonucleoprotein D like)
- TRIM32 (tripartite motif containing 32)
- FKRP (fukutin related protein)

Gene set: Shoulder girdle weakness
